Organism: Arabidopsis thaliana
Source: Gene Ontology annotations
Aspect: biological process
Evidence codes: IBA biological aspect of ancestor; IDA direct assay; IEA electronic annotation; IGI genetic interaction; IMP mutant phenotype; ISS sequence or structural similarity; TAS traceable author statement

Genes annotated directly (12):
- AAE18 (acyl-activating enzyme 18): acts upstream of or within, IMP PMID:19043666 | involved in, IBA
- AGO1 (Stabilizer of iron transporter SufD / Polynucleotidyl transferase): acts upstream of or within, IGI with CYP83B1 PMID:15829601
- ETT (Transcriptional factor B3 family protein / auxin-responsive factor AUX/IAA-like protein): acts upstream of or within, TAS PMID:10476078
- IAR3 (peptidase M20/M25/M40 family protein): involved in, IEA; IBA
- ILL1 (IAA-leucine resistant (ILR)-like 1): involved in, IEA; IBA
- ILL2 (IAA-leucine resistant (ILR)-like 2): acts upstream of or within, IDA PMID:11923288 | involved in, IEA; IBA
- ILL3 (IAA-leucine-resistant (ILR1)-like 3): acts upstream of or within, ISS PMID:10072397 | involved in, IEA
- ILL5 (IAA-amino acid hydrolase ILR1-like 5): involved in, IEA; IBA
- ILL6 (IAA-amino acid hydrolase ILR1-like 6): involved in, IEA
- ILR1 (Peptidase M20/M25/M40 family protein): acts upstream of or within, IMP PMID:7792599 | involved in, IEA; IBA
- RGLG2 (RING domain ligase2): acts upstream of or within, IGI with RGLG1 PMID:17586653
- UGT74D1 (UDP-glucosyl transferase 74D1): acts upstream of or within, IDA PMID:23613909

Shown not to apply (4):
- AT4G05160 (AMP-dependent synthetase and ligase family protein): involved in, IDA PMID:15677481
- AT5G63380 (AMP-dependent synthetase and ligase family protein): involved in, IDA PMID:15677481
- CCD8 (carotenoid cleavage dioxygenase 8): involved in, IMP PMID:16507088
- CVP2 (DNAse I-like superfamily protein): involved in, IMP PMID:10559439

Further genes annotated to more specific terms (36):
AT1G80360 AT1G14130 AT5G13370 YUC4 TAA1 YUC9 YUC8 AO1 PNC1 SUR1 ASA1 YUC11 TAR2 AMI1 NIT2 CYP79B2 YUC10 TAR1 IAMT1 ASB1 CYP79B3 UGT74E2 YUC3 ILR2 YUC2
YUC6 NIT1 PNC2 YUC1 TSB1 IBR10 YUC7 YUC5 CYP83B1 IBR1 LACS4

GO term: auxin metabolic process
The chemical reactions and pathways involving auxins, a group of plant hormones that regulate aspects of plant growth.
Identifier: GO:0009850
Synonyms: auxin metabolism
Parent terms: is a hormone metabolic process
Child terms with annotated genes: auxin biosynthetic process (27); auxin catabolic process (1); auxin conjugate metabolic process (2); indolebutyric acid metabolic process (6)
